Regulator (lncRNA or gene): WIF1 (Wnt inhibitory factor 1)
Species: Homo sapiens
Database: LncTarD

Negatively regulated targets (1):
- MALAT1 (metastasis associated lung adenocarcinoma transcript 1): Glioblastoma, cell migration(-);WNT signaling pathway(-); PMID 25772239
